Organism: Homo sapiens
Source: Enrichr library DisGeNET
Set type: genes associated with a disease
Resource: https://www.disgenet.org

Genes (15):
- APRT (adenine phosphoribosyltransferase)
- CCL5 (C-C motif chemokine ligand 5)
- CXCL12 (C-X-C motif chemokine ligand 12)
- GH1 (growth hormone 1)
- MAP2K7 (mitogen-activated protein kinase kinase 7)
- MTOR (mechanistic target of rapamycin kinase)
- NF1 (neurofibromin 1)
- PDE4A (phosphodiesterase 4A)
- PIK3CA (phosphatidylinositol-4,5-bisphosphate 3-kinase catalytic subunit alpha)
- PIK3CB (phosphatidylinositol-4,5-bisphosphate 3-kinase catalytic subunit beta)
- PIK3CD (phosphatidylinositol-4,5-bisphosphate 3-kinase catalytic subunit delta)
- PIK3CG (phosphatidylinositol-4,5-bisphosphate 3-kinase catalytic subunit gamma)
- TH (tyrosine hydroxylase)
- TSC1 (TSC complex subunit 1)
- TSC2 (TSC complex subunit 2)

Gene list: Optic Nerve Glioma
